Organism: Homo sapiens
Source: MSigDB 2026.2.Hs, GO biological process

Members (20):
- GATA3 (GATA binding protein 3)
- HLA-E (major histocompatibility complex, class I, E)
- IL17B (interleukin 17B)
- IL17RA (interleukin 17 receptor A)
- IL17RB (interleukin 17 receptor B)
- IL18 (interleukin 18)
- IL19 (interleukin 19)
- IL1RAP (interleukin 1 receptor accessory protein)
- IL20RA (interleukin 20 receptor subunit alpha)
- IL20RB (interleukin 20 receptor subunit beta)
- IL33 (interleukin 33)
- IL4 (interleukin 4)
- IRF4 (interferon regulatory factor 4)
- LGALS9 (galectin 9)
- PRKCZ (protein kinase C zeta)
- RARA (retinoic acid receptor alpha)
- SPHK2 (sphingosine kinase 2)
- TNFSF4 (TNF superfamily member 4)
- TRAF3IP2 (TRAF3 interacting protein 2)
- TSLP (thymic stromal lymphopoietin)

Set: GOBP_POSITIVE_REGULATION_OF_INTERLEUKIN_13_PRODUCTION
positive regulation of interleukin-13 production
Exact source: GO:0032736
